GDP-L-fucose biosynthesis II (from L-fucose)
Homo sapiens, HumanCyc, ConsensusPathDB

Genes (2):
FPGT FCSK
